chromosome, centromeric region
Xenopus tropicalis, Gene Ontology annotations

The region of a chromosome that includes the centromeric DNA and associated proteins. In monocentric chromosomes, this region corresponds to a single area of the chromosome, whereas in holocentric chromosomes, it is evenly distributed along the chromosome.

Identifier: GO:0000775
Synonyms: centromere complex; chromosome, centric region
Parent terms: is a chromosomal region
Child terms with annotated genes: condensed chromosome, centromeric region (62); pericentric heterochromatin (6)
Aspect: cellular component
Evidence codes: IBA biological aspect of ancestor; IEA electronic annotation; ISS sequence or structural similarity

Genes annotated directly (3):
- aurkb (aurora kinase B): located in, ISS; IEA
- cdca9 (cell division cycle associated 9): located in, ISS; IEA | is active in, IBA
- dscc1 (DNA replication and sister chromatid cohesion 1): is active in, IBA

Genes annotated directly: located in, IEA | is active in, IBA (5):
mis18a, mis18bp1, oip5, cdca8, cenpf

Genes annotated directly: located in, IEA (35):
- birc5 (baculoviral IAP repeat containing 5)
- birc5l (baculoviral IAP repeat-containing 5 like)
- cenpa (centromere protein A)
- cenpi (centromere protein I)
- cenpk (centromere protein K)
- cenpl (centromere protein L)
- cenpm (centromere protein M)
- cenpn (centromere protein N)
- cenpo (centromere protein O)
- cenpp (centromere protein P)
- cenpq (centromere protein Q)
- cenpu (centromere protein U)
- daxx (death-associated protein 6)
- fmr1 (fragile X messenger ribonucleoprotein 1)
- incenp (inner centromere protein)
- kat7 (lysine acetyltransferase 7)
- LOC100486631 (cohesin subunit SA-2)
- lrwd1 (leucine-rich repeats and WD repeat domain containing 1)
- mis12 (MIS12 kinetochore complex component)
- ncapd3 (non-SMC condensin II complex subunit D3)
- ngdn (neuroguidin)
- ppp2ca (protein phosphatase 2 catalytic subunit alpha)
- ppp2cb (protein phosphatase 2, catalytic subunit, beta isozyme)
- rcc2 (regulator of chromosome condensation 2)
- sgo1 (shugoshin 1)
- sgo2p
- smc3 (structural maintenance of chromosomes 3)
- spc25 (SPC25, NDC80 kinetochore complex component)
- stag1 (STAG1 cohesin complex component)
- stag2 (STAG2 cohesin complex component)
- stag3 (STAG3 cohesin complex component)
- suv39h2 (suppressor of variegation 3-9 homolog 2)
- uvrag (UV radiation resistance associated)
- wapl (WAPL cohesin release factor)
- zw10 (zw10 kinetochore protein)

Further genes annotated to more specific terms (53):
ttk, pafah1b1, ndc80, clasp1, cbx1, plk5, cenpt, mad2l1, tex14, meikin, kntc1, zwilch, cenpe, cenph, bub1b, ska1, ncapd2, dctn1, meaf6, sgo2, mtbp, gpatch11, seh1l, plk3, ska3,
spdl1, hells, cbx3, nsl1, aurka, ska2, cenpw, cenpc, ndel1, spc24, sycp2l, plk2, TGas113e22.1, mad1l1, nde1, knstrn, cenphl, bub1, anapc16, znf207, spout1, dsn1, nuf2, bub3, pmf1,
plk1, ckap5, sycp2
